# arachidonate biosynthesis V (8-detaturase, mammals)

Organism: Homo sapiens
Source: Biocyc, Enrichment Map gene sets

Genes (3):
FADS1, ELOVL7, FADS2

Identifier: PWY-7725
